microRNA set: gene silencing by miRNA
Species: Homo sapiens
Database: miEAA, miRPathDB GO Biological process mature

microRNAs (46):
hsa-let-7a-5p, hsa-let-7b-5p, hsa-miR-1-3p, hsa-miR-107, hsa-miR-125a-5p, hsa-miR-125b-5p, hsa-miR-130a-3p, hsa-miR-130b-3p, hsa-miR-133b, hsa-miR-145-5p, hsa-miR-148a-3p, hsa-miR-152-3p, hsa-miR-15b-5p, hsa-miR-16-5p, hsa-miR-18a-5p, hsa-miR-195-5p, hsa-miR-19a-3p, hsa-miR-19b-3p, hsa-miR-200a-3p, hsa-miR-212-3p, hsa-miR-218-5p, hsa-miR-23a-3p, hsa-miR-26a-5p, hsa-miR-27b-3p, hsa-miR-29b-1-5p,
hsa-miR-301a-3p, hsa-miR-301b-3p, hsa-miR-31-3p, hsa-miR-323a-3p, hsa-miR-324-5p, hsa-miR-34a-3p, hsa-miR-34a-5p, hsa-miR-423-3p, hsa-miR-424-5p, hsa-miR-4295, hsa-miR-454-3p, hsa-miR-497-5p, hsa-miR-505-5p, hsa-miR-574-3p, hsa-miR-615-3p, hsa-miR-652-3p, hsa-miR-744-5p, hsa-miR-93-5p, hsa-miR-944, hsa-miR-96-5p, hsa-miR-99a-5p
